# response to vitamin E

Organism: Bos taurus
Source: Gene Ontology annotations
Aspect: biological process
Evidence codes: ISA sequence alignment

Any process that results in a change in state or activity of a cell or an organism (in terms of movement, secretion, enzyme production, gene expression, etc.) as a result of a vitamin E stimulus.

Genes annotated directly (1):
- FKBP1B (FKBP prolyl isomerase 1B): involved in, ISA PMID:12508222

Identifier: GO:0033197
Parent terms: is a response to vitamin; is a response to oxygen-containing compound
